Organism: Homo sapiens
Source: Probes & Drugs

Targets (4):
- ALDH1A1 (aldehyde dehydrogenase 1 family member A1): biochemical pActivity 4.6
- HPGD (15-hydroxyprostaglandin dehydrogenase): biochemical pActivity 4.5
- MAPT (microtubule associated protein tau): biochemical pActivity 4.85
- TRPV1 (transient receptor potential cation channel subfamily V member 1): agonist; biochemical pActivity 9.3; cellular pActivity 9.3

Compound: arvanil
